Organism: Mus musculus
Source: MSigDB 2026.2.Mm, GO biological process

Members (24):
- Bop1 (block of proliferation 1)
- Ddx18 (DEAD box helicase 18)
- Ddx54 (DEAD box helicase 54)
- Ftsj3 (FtsJ RNA 2'-O-methyltransferase 3)
- Gtpbp4 (GTP binding protein 4)
- Mak16 (MAK16 homolog)
- Nol9 (nucleolar protein 9)
- Npm1 (nucleophosmin 1)
- Nsa2 (NSA2 ribosome biogenesis homolog)
- Pak1ip1 (PAK1 interacting protein 1)
- Pes1 (pescadillo ribosomal biogenesis factor 1)
- Ppan (peter pan homolog)
- Rbm34 (RNA binding motif protein 34)
- Rpf2 (ribosome production factor 2 homolog)
- Rpl35 (ribosomal protein L35)
- Rpl37 (ribosomal protein L37)
- Rpl7 (ribosomal protein L7)
- Rpl7l1 (ribosomal protein L7-like 1)
- Rrp15 (ribosomal RNA processing 15 homolog)
- Tsr2 (TSR2 20S rRNA accumulation)
- Urb1 (URB1 ribosome biogenesis 1 homolog (S. cerevisiae))
- Wdr12 (WD repeat domain 12)
- Znhit3 (zinc finger, HIT type 3)
- Znhit6 (zinc finger, HIT type 6)

Gene set: GOBP_MATURATION_OF_LSU_RRNA_FROM_TRICISTRONIC_RRNA_TRANSCRIPT_SSU_RRNA_5_8S_RRNA_LSU_RRNA
maturation of LSU-rRNA from tricistronic rRNA transcript (SSU-rRNA, 5.8S rRNA, LSU-rRNA)
Exact source: GO:0000463
